Organism: Schizosaccharomyces pombe
Source: PomBase single-locus phenotype annotations

Genes whose perturbation gives this phenotype (7):
- blt1 (ubiquitin domain-like protein Blt1): blt1delta (deletion, microscopy) PMID:31041892
- gef2 (RhoGEF Gef2): gef2delta (deletion, microscopy) PMID:31041892; gef2delta (deletion, microscopy) PMID:23349808
- imp2 (F-BAR domain protein Imp2): imp2-17E (amino_acid_mutation, Knockdown, microscopy) PMID:34402513
- myo2 (myosin II heavy chain myo2): myo2deltaIQ2 (partial_amino_acid_deletion, Not assayed or wild type, microscopy) PMID:11056543; myo2deltaIQ1deltaIQ2 (partial_amino_acid_deletion, Not assayed or wild type, microscopy) PMID:21422229
- ppb1 (calcium-dependent serine/threonine protein phosphatase calcineurin catalytic subunit Ppb1): ppb1delta (deletion, microscopy) PMID:30332655
- pxl1 (paxillin-like protein Pxl1): pxl1-P18A (amino_acid_mutation, Not assayed or wild type, microscopy) PMID:35108037
- sds23 (protein sds23): sds23delta (deletion, microscopy) PMID:31553675

Phenotype: delayed onset of protein localization to actomyosin contractile ring
A cell phenotype observed in the vegetative growth phase of the life cycle in which the localization of a protein to the actomyosin contractile ring begins later than normal.
Identifier: FYPO:0002562
Synonyms: delayed onset of protein localisation to actomyosin contractile ring; delayed onset of protein localization to actomyosin contractile ring during vegetative growth; delayed onset of protein localization to actomyosin contractile ring involved in mitotic cytokinesis; delayed onset of protein localization to contractile ring; delayed onset of protein localization to cytokinetic contractile ring; delayed onset of protein localization to mitotic contractile ring
Parent terms: is a abnormal protein localization to actomyosin contractile ring
